Transcription factor: IRF8 (interferon regulatory factor 8)
Species: Homo sapiens
Database: ChEA3 tissue library, urinary
Content: genes co-expressed with the factor in samples of this tissue

Co-expressed genes (300):
CD52, CD79A, BTK, SH2D1A, WAS, CYTIP, PLEK, CD3E, CYBB, IGLC2, PTPRCAP, HLA-DRA, STK17B, CORO1A, CD4, TAGAP, EVI2A, PIK3CG, CD69, SELL, RGS1, PARVG, CD3D, CLECL1, BIN2,
WDFY4, ARHGAP9, CLEC10A, IL16, GPR174, CD48, CD2, JCHAIN, TRAV17, MS4A4A, ICOS, CD300A, RNASE6, FYB1, TRAV13-1, CXCR4, IL10RA, C1DP5, AOAH, NCF4, GIMAP5, RUBCNL, GPSM3, TRBC1, ZAP70,
TRAV14DV4, HLA-DPA1, SELPLG, RUNX3, MS4A7, LYZ, GPR183, PIK3AP1, SMAP2, CD247, NCR3, TLR8, DOK2, MPEG1, JAK3, DOCK2, CD8A, ABCD2, ARHGAP30, NAPSB, GZMM, FAM30B, TRBV3-1, FPR3, MYO1G,
TRBV2, C1QB, FLT3, RASAL3, MS4A6A, NKG7, C1QA, CXCR3, GGTA1P, F8, MS4A1, EVI2B, CD37, RCSD1, TRAV2, HLA-DPB1, LTB, TRAV21, IKZF1, FAM30C, LAPTM5, C11orf21, HCK, GZMK, TRBV28,
PTPRC, SLA, SPIC, LY86, IL26, CD19, CD53, SNX20, TBX21, KLRF1, TNFSF8, CLEC9A, HCLS1, TCL1A, IGHG3, TIGIT, CTSW, IGLC1, FGFBP2, HVCN1, FCMR, SASH3, HLA-DOA, CCR2, TRAV5,
HLA-DRB1, TRAV10, CD209, SLAMF6, CMKLR1, CLEC4A, SPI1, HLA-DOB, IGKC, FCER2, RP3-340H11.2, AC233755.1, C1QC, CH17-212P11.5, SCML4, THEMIS, SIGLEC7, TRAF3IP3, CD84, CTSS, THEMIS2, GIMAP7, TRBV20-1, JAML, VPREB3,
NCKAP1L, S1PR4, IL2RB, CD79B, TRAV8-1, PLXNC1, IGLJ3, BTN3A1, CTB-133G6.1, PNRC1, PIK3R5, RP11-294C11.2, IGLV4-60, HLA-DMA, AC013264.1, TRBC2, FGR, CD28, CTLA4, IL7R, IGKV1-8, IGHG4, ITGAL, SLC15A3, SIGLEC1,
GIMAP2, MARCO, RP11-428G5.4, NCF1C, IGKV1D-8, PAX5, CXCL13, IGLV2-14, IGLV7-46, TRAC, CD72, MRC1, GRAP2, BCL2A1, VSIG4, IPCEF1, RP1-164L12.1, RGCC, CD8B, TRAV19, IGLVI-70, IGHV3-66, CRTAM, PRF1, EOMES,
GZMA, LCP2, IGLV5-45, TRAJ22, TRBV9, PIM2, IGHV3-41, SIT1, PRKCB, IFNG, PLD4, CCR7, NR4A2, TNFRSF1B, RP11-12A2.1, NCF1B, ITGAM, TRAV9-2, CD5, IGKV2-30, BTG1, IGHG1, TRAV8-4, LRRC25, PEBP1P3,
PTPN7, GPR34, HCST, GIMAP1, TRDV1, BCL11B, ACKR1, SLC9A9, CLEC4G, SEPTIN1, ITK, TIMD4, TRBV4-1, PTCHD3, TYROBP, STAB2, TPSAB1, C3AR1, IGKV4-1, FCRL6, IGKV2-28, GZMH, NRROS, GMFG, TBC1D10C,
RIPOR2, TRBV29-1, DOCK11, KLF2, CH17-224D4.1, SAMHD1, DCANP1, RASSF5, TRAT1, ALOX5AP, IL2RG, GAB3, IGLV3-10, RASGRP1, CYLD, TLR10, IGHV3-73, IGLV2-23, CELF2, SIRPG, CD200R1, GVINP1, SOCS3, RPS23P8, IGHD3-10,
HLA-DMB, TENT5C, CCL4L2, TNFRSF17, RP11-26C10.1, HLA-DRB3, CLEC2D, DOCK10, TRAJ46, CCL4, PDCD1, BTN3A2, IGHV3-38, TRAJ59, IGHV3-20, PTK2B, CSF2RB, P2RY10, CD7, RNASE1, TRBV4-2, TRGC2, TRAJ3, HLA-DRB4, IGLV5-37
